Set: PMC10286822-DataSheet 1.pdf-0-ARAF ARAF
Species: Homo sapiens
Database: Enrichr library Rummagene kinases
Study: PMC10286822
Set type: gene sets mined from supplementary tables of open-access papers
Resource: https://rummagene.com/

Genes (11):
- CDK12 (cyclin dependent kinase 12)
- FEN1 (flap structure-specific endonuclease 1)
- NTRK3 (neurotrophic receptor tyrosine kinase 3)
- POLE (DNA polymerase epsilon, catalytic subunit)
- MYCN (MYCN proto-oncogene, bHLH transcription factor)
- GNA11 (G protein subunit alpha 11)
- SDHB (succinate dehydrogenase complex iron sulfur subunit B)
- RAD51D (RAD51 paralog D)
- BRIP1 (BRCA1 interacting DNA helicase 1)
- ERCC1 (ERCC excision repair 1, endonuclease non-catalytic subunit)
- MDM2 (MDM2 proto-oncogene)
